regulation of Rac protein signal transduction
Caenorhabditis elegans, Gene Ontology annotations

Any process that modulates the frequency, rate or extent of Rac protein signal transduction.

Identifier: GO:0035020
Parent terms: is a regulation of small GTPase mediated signal transduction
Regulates: regulates Rac protein signal transduction
Child terms with annotated genes: negative regulation of Rac protein signal transduction (1)
Aspect: biological process
Evidence codes: IBA biological aspect of ancestor

Genes annotated directly (1):
- rga-8 (Rho-GAP domain-containing protein): involved in, IBA

Further genes annotated to more specific terms (1):
crml-1
